Organism: Mus musculus
Source: Alliance of Genome Resources disease annotations
Evidence codes: IEA electronic annotation; TAS traceable author statement

Associated genes (8):
- Ift172 (intraflagellar transport 172): implicated, TAS (Ift172<avc1>) PMID:21653639
- Fn1 (fibronectin 1): marker via orthology, IEA based on Fn1 (Rno)
- Dync2h1 (dynein cytoplasmic 2 heavy chain 1): implicated, TAS (Dync2h1<b2b414Clo>)
- Shh (sonic hedgehog signaling molecule): marker via orthology, IEA based on Shh (Rno)
- Pcsk5 (proprotein convertase subtilisin/kexin type 5): implicated, TAS (Pcsk5<vcc>) PMID:18519639; TAS (Pcsk5<b2b585Clo>)
- Qsox1 (quiescin Q6 sulfhydryl oxidase 1): implicated, TAS (Qsox1<b2b2673Clo>)
- Cplane2 (ciliogenesis and planar polarity effector 2): implicated, TAS (Cplane2<b2b2804Clo>)
- Tbc1d32 (TBC1 domain family, member 32): implicated, TAS (Tbc1d32<b2b2284Clo>)

Further genes annotated to more specific terms (1):
- Zic3 (zinc finger protein of the cerebellum 3)

Disease: VACTERL association
A syndrome that is characterized by the presence of at least three of the following: vertebral defects, anal atresia, cardiac defects, tracheo-esophageal fistula, renal anomalies, and limb abnormalities.
Identifier: DOID:14679
Synonyms: VACTEL association; VACTERL/VATER association; VACTERL Syndrome; VATER Association; Vertebral Anal Tracheoesophageal Esophageal Radial anomalies; vertebral defects, anal atresia, tracheoesophageal fistula with esophageal atresia, and radial dysplasia
Parent terms: is a imperforate anus; is a congenital heart disease; is a syndrome; is a Congenital Limb Deformities; is a Tracheoesophageal Fistula
Child terms with annotated genes: X-linked VACTERL association (1)
